Organism: Mus musculus
Source: singleCellBase
Tissue: Eye

Markers, PMID 32196081 (2):
- Rlbp1 (retinaldehyde binding protein 1)
- Rpe65 (retinal pigment epithelium 65)

Cell type: Epithelial cell, Eye
Subtypes: Retina pigment epithelium
Papers: Single-cell profiling reveals an endothelium-mediated immunomodulatory pathway in the eye choroid
